narrow pore channel activity
Homo sapiens, Harmonizome dataset GO Molecular Function Annotations 2015

Enables the transport of a solute across a membrane via a narrow pore channel that may be gated or ungated. (Gene Ontology, GO_0022842)

Link: http://amigo.geneontology.org/amigo/term/GO:0022842
Set type: molecular function

Genes (16):
KCNK1, KCNK13, KCNK4, KCNK10, KCNK5, KCNK6, KCNK15, KCNK9, KCNK3, KCNK2, KCNK18, PANX1, KCNK16, KCNK7, KCNK12, KCNK17
